# heterochromatin formation (GO:0031507)

Organism: Rattus norvegicus
Source: miEAA, GO Annotations indirect mature

microRNAs (11):
- rno-miR-140-5p
- rno-miR-93-5p
- rno-miR-106b-5p
- rno-let-7d-3p
- rno-miR-34a-5p
- rno-miR-138-5p
- rno-miR-127-3p
- rno-miR-132-3p
- rno-miR-141-3p
- rno-miR-9a-5p
- rno-miR-200a-3p
